# myotube cell migration

Organism: Drosophila melanogaster
Source: Gene Ontology annotations
Aspect: biological process
Evidence codes: IMP mutant phenotype

The orderly movement of a myotube cell from one site to another, often during the development of a multicellular organism. Myotubes are multinucleated cells that are formed when proliferating myoblasts exit the cell cycle, differentiate, and fuse.

Genes annotated directly (2):
- htl (heartless): involved in, IMP PMID:31932350
- pyr (pyramus): involved in, IMP PMID:31932350

Identifier: GO:0110122
Parent terms: is a muscle cell migration
